Organism: Schizosaccharomyces pombe
Source: Gene Ontology annotations
Aspect: molecular function
Evidence codes: IBA biological aspect of ancestor; IEA electronic annotation

Genes annotated directly (1):
- tit1: enables, IEA; IBA

GO term: tRNA dimethylallyltransferase activity
Catalysis of the reaction: adenosine(37) in tRNA + dimethylallyl diphosphate = N(6)-dimethylallyladenosine(37) in tRNA + diphosphate.
Identifier: GO:0052381
Synonyms: dimethylallyl-diphosphate:tRNA dimethylallyltransferase activity; tRNA N6-adenosine-37 dimethylallyltransferase activity
Parent terms: is a transferase activity, transferring alkyl or aryl (other than methyl) groups; is a catalytic activity, acting on a tRNA
